Panel: Congenital abnormalities of the kidneys and urinary tract (CAKUT)_SuperPanel
Species: Homo sapiens
Database: PanelApp Australia gene panels (green: diagnostic grade; amber: borderline; red: low evidence)
Parent terms: is a Renal and urinary tract disorders

Genes on the panel (124):
- FGFR1 (fibroblast growth factor receptor 1): red, (unknown)
- NFXL1 (nuclear transcription factor, X-box binding like 1): amber, (biallelic; Syndromic disease (MONDO:0002254), NFXL1-related) PMID:40430072 PMID:41024252
- NPHP3 (nephrocystin 3): green, (biallelic; Renal-hepatic-pancreatic dysplasia 1, MIM# 208540)
- SON (SON DNA and RNA binding protein): green, (monoallelic; ZTTK syndrome, MIM# 617140) PMID:27545680 PMID:27545676
- NPNT (nephronectin): green, (biallelic; Renal agenesis, MONDO:0018470, NPNT-related) PMID:34049960
- TOP2B (DNA topoisomerase II beta): green, (monoallelic; B-cell immunodeficiency, distal limb anomalies, and urogenital malformations, MIM# 609296) PMID:31409799
- CCNQ (cyclin Q): green, (other; STAR syndrome, MIM# 300707) PMID:28225384 PMID:18297069
- WLS (Wnt ligand secretion mediator): green, (biallelic; Zaki syndrome, MIM#619648)
- WNT11 (Wnt family member 11): red, (biallelic; Laterality defects; complex congenital heart defects)
- CDX2 (caudal type homeobox 2): green, (monoallelic; Genetic multiple congenital anomalies/dysmorphic syndrome, MONDO:0043005; Congenital abnormalities of anus, renal and urogenital system, vertebrae and/or the li) PMID:29177441 PMID:34671974
- SOX11 (SRY-box transcription factor 11): amber, (monoallelic; Congenital abnormalities of the kidneys and urinary tract) PMID:29459093 PMID:24886874
- SALL1 (spalt like transcription factor 1): green, (unknown)
- ROBO2 (roundabout guidance receptor 2): green, (monoallelic; Vesicoureteral reflux 2 - MIM#610878; CAKUT) PMID:18235093 PMID:19350278
- PTCH1 (patched 1): amber, (monoallelic; Exstrophy-epispadias complex MONDO:0017919, PTCH1-related)
- ANOS1 (anosmin 1): green, (unknown)
- HOXB6 (homeobox B6): red, (unknown)
- GPC3 (glypican 3): green, (unknown)
- SALL4 (spalt like transcription factor 4): green, (monoallelic; SALL4- related disorders) PMID:20301547
- WNT5A (Wnt family member 5A): green, (monoallelic; Robinow syndrome, autosomal dominant 1, MIM#180700)
- WNT4 (Wnt family member 4): red, (biallelic; SERKAL syndrome; OMIM #611812) PMID:18179883
- NADSYN1 (NAD synthetase 1): green, (biallelic; Vertebral, cardiac, renal, and limb defects syndrome 3, MONDO:0030077; Vertebral, cardiac, renal, and limb defects syndrome 3, OMIM:618845) PMID:31883644
- KDM6A (lysine demethylase 6A): green, (unknown)
- DYRK1A (dual specificity tyrosine phosphorylation regulated kinase 1A): green, (monoallelic; Mental retardation, autosomal dominant 7 (MIM#614104)) PMID:25707398 PMID:31263215
- NRIP1 (nuclear receptor interacting protein 1): amber, (monoallelic; congenital anomalies of kidney and urinary tract 3 MONDO:0032646) PMID:28381549 PMID:34525250
- TBC1D1 (TBC1 domain family member 1): green, (monoallelic; CAKUT) PMID:26572137
- ZNG1A (Zn regulated GTPase metalloprotein activator 1A): red, (biallelic; CAKUT) PMID:31862704
- FGF10 (fibroblast growth factor 10): red, (monoallelic; LADD syndrome; OMIM #149730)
- HOXA13 (homeobox A13): green, (unknown)
- CHD1L (chromodomain helicase DNA binding protein 1 like): red, (monoallelic; CAKUT) PMID:22146311 PMID:24429398
- PAN2 (poly(A) specific ribonuclease subunit PAN2): green, (biallelic; Developmental delay with variable cardiac and renal congenital anomalies and dysmoprhic facies, MIM#	621384) PMID:29620724
- PAX2 (paired box 2): green, (monoallelic; Papillorenal syndrome, MIM# 120330; Renal coloboma syndrome, MONDO:0007352) PMID:21654726 PMID:24676634
- SEMA3A (semaphorin 3A): red, (unknown)
- BICC1 (BicC family RNA binding protein 1): amber, (both monoallelic and biallelic; Multicystic dysplastic kidney, MONDO:0015988; polycystic kidney disease, MONDO:0020642)
- DHCR7 (7-dehydrocholesterol reductase): green, (biallelic; Smith-Lemli-Opitz syndrome; OMIM #270400) PMID:3812577 PMID:10069707
- SHROOM4 (shroom family member 4): green, (x-linked; Congenital anomaly of the kidney and urinary tracy (CAKUT), SHROOM4-related, MONDO:0019719) PMID:36379543
- DSTYK (dual serine/threonine and tyrosine protein kinase): amber, (monoallelic; Congenital anomalies of kidney and urinary tract 1, MIM# 610805) PMID:23862974 PMID:37746849
- HOXA4 (homeobox A4): red, (unknown)
- HPSE2 (heparanase 2 (inactive)): green, (biallelic; Urofacial syndrome 1 MIM#236730) PMID:25145936 PMID:23313374
- SLC20A1 (solute carrier family 20 member 1): green, (monoallelic; Bladder-Exstrophy-Epispadias Complex (BEEC), MONDO:0017919, SLC20A1-related) PMID:32850778 PMID:27013921
- GFRA1 (GDNF family receptor alpha 1): green, (biallelic; Renal hypodysplasia/aplasia 4, MIM# 619887) PMID:33020172 PMID:34737117
- AFF3 (ALF transcription elongation factor 3): green, (monoallelic; KINSSHIP syndrome, MIM# 619297) PMID:31388108 PMID:33961779
- FREM1 (FRAS1 related extracellular matrix 1): green, (unknown)
- PBX1 (PBX homeobox 1): green, (monoallelic; Congenital anomalies of kidney and urinary tract syndrome with or without hearing loss, abnormal ears, or developmental delay, OMIM #617641) PMID:28566479 PMID:29036646
- ZMYM2 (zinc finger MYM-type containing 2): green, (monoallelic; Neurodevelopmental-craniofacial syndrome with variable renal and cardiac abnormalities, MIM# 619522) PMID:32891193
- SLIT2 (slit guidance ligand 2): amber, (monoallelic; CAKUT MONDO:0019719, SLIT2-related) PMID:26026792 PMID:15130495
- TBX6 (T-box transcription factor 6): green, (biallelic; Mayer-Rokitansky-K ster-Hauser syndrome, MONDO:0017771, TBX6-related; Combined skeletal-kidney dysplasia syndrome)
- SOX17 (SRY-box transcription factor 17): red, (monoallelic; Vesicoureteral reflux 3; OMIM #613674) PMID:20960469
- TBC1D31 (TBC1 domain family member 31): red, (biallelic; congenital anomaly of kidney and urinary tract MONDO:0019719, TBC1D31-related) PMID:37468454
- CEP55 (centrosomal protein 55): green, (biallelic; Multinucleated neurons, anhydramnios, renal dysplasia, cerebellar hypoplasia, and hydranencephaly, MIM#236500) PMID:28295209 PMID:28264986
- TSHZ3 (teashirt zinc finger homeobox 3): amber, (monoallelic; congenital anomaly of kidney and urinary tract MONDO:0019719) PMID:27668656 PMID:34919690
- LRP4 (LDL receptor related protein 4): green, (unknown)
- TNXB (tenascin XB): red, (monoallelic; Vesicoureteral reflux 8, MIM# 615963) PMID:23620400
- WNT9B (Wnt family member 9B): amber, (biallelic; Renal agenesis/hypoplasia/dysplasia, no OMIM #)
- WBP11 (WW domain binding protein 11): green, (monoallelic; Vertebral, cardiac, tracheoesophageal, renal, and limb defects, MIM#	619227; malformation syndrome affecting the cardiac, skeletal, gastrointestinal and renal s) PMID:33276377
- CENPF (centromere protein F): green, (biallelic; Stromme syndrome, MIM#243605)
- TBX18 (T-box transcription factor 18): green, (monoallelic; Congenital anomalies of kidney and urinary tract 2, MIM# 143400) PMID:26235987
- DMRT2 (doublesex and mab-3 related transcription factor 2): amber, (biallelic; Spondylocostal dysostosis 7, autosomal recessive, MIM# 621523) PMID:29681102
- CTU2 (cytosolic thiouridylase subunit 2): green, (biallelic; Microcephaly, facial dysmorphism, renal agenesis, and ambiguous genitalia syndrome) PMID:27480277 PMID:26633546
- FGFR3 (fibroblast growth factor receptor 3): red, (monoallelic; LADD syndrome, MIM#149730)
- GRIP1 (glutamate receptor interacting protein 1): green, (biallelic; Fraser syndrome 3 MIM#617667; CAKUT) PMID:24700879 PMID:24357607
- SIX5 (SIX homeobox 5): red, (monoallelic; Branchiootorenal syndrome 2, MIM# 610896) PMID:17357085 PMID:33624842
- KIF14 (kinesin family member 14): green, (biallelic; Microcephaly 20, primary, autosomal recessive, OMIM #617914; ?Meckel syndrome 12, OMIM #616258)
- NOTCH2 (notch receptor 2): green, (monoallelic; Alagille syndrome 2 (MIM#610205); Hajdu-Cheney syndrome (MIM#102500)) PMID:16773578 PMID:21378985
- BMP4 (bone morphogenetic protein 4): green, (monoallelic; CAKUT) PMID:30568244 PMID:24131739
- TFAP2A (transcription factor AP-2 alpha): green, (monoallelic; Branchiooculofacial syndrome, MIM# 113620)
- REN (renin): green, (biallelic; Renal tubular dysgenesis, MIM# 267430)
- AGT (angiotensinogen): green, (biallelic; Renal tubular dysgenesis, MIM# 267430)
- FOXC1 (forkhead box C1): amber, (monoallelic; Congenital anomalies of the kidney and urinary tract (CAKUT)) PMID:32475988
- ACE (angiotensin I converting enzyme): green, (biallelic; Renal tubular dysgenesis, MIM# 267430)
- STRA6 (signaling receptor and transporter of retinol STRA6): green, (biallelic; Microphthalmia, isolated, with coloboma 8, MIM#601186)
- FGF20 (fibroblast growth factor 20): amber, (biallelic; Renal hypodysplasia/aplasia 2, MIM#615721) PMID:22698282
- JAG1 (jagged canonical Notch ligand 1): green, (unknown)
- EZH2 (enhancer of zeste 2 polycomb repressive complex 2 subunit): red, (unknown)
- MYOCD (myocardin): green, (both monoallelic and biallelic; Megabladder; congenital heart disease) PMID:31513549
- NR6A1 (nuclear receptor subfamily 6 group A member 1): green, (monoallelic; Oculovertebral syndrome, MIM# 621277) PMID:39606382 PMID:40774958
- RET (ret proto-oncogene): green, (monoallelic; CAKUT MONDO:0019719, RET-related) PMID:22729463
- KMT2D (lysine methyltransferase 2D): green, (unknown)
- DACT1 (dishevelled binding antagonist of beta catenin 1): amber, (monoallelic; Townes-Brocks syndrome 2, MIM#617466) PMID:28054444
- FOXC2 (forkhead box C2): red, (monoallelic; Lymphedema-distichiasis syndrome with renal disease and diabetes mellitus; OMIM #153400) PMID:15523639
- HSPA9 (heat shock protein family A (Hsp70) member 9): green, (biallelic; Even-plus syndrome, MIM#	616854; skeletal anomalies) PMID:26598328 PMID:32869452
- ZIC3 (Zic family zinc finger 3): green, (x-linked; VACTERL association, X-linked, MIM#314390)
- NIPBL (NIPBL cohesin loading factor): green, (unknown)
- GREB1L (GREB1 like retinoic acid receptor coactivator): green, (monoallelic; Renal hypodysplasia/aplasia 3, OMIM# 617805) PMID:29100091
- EXOC3L2 (exocyst complex component 3 like 2): green, (biallelic; Brain malformation renal syndrome, MIM#	620943) PMID:30327448 PMID:28749478
- EYA1 (EYA transcriptional coactivator and phosphatase 1): green, (unknown)
- GATA3 (GATA binding protein 3): green, (monoallelic; Hypoparathyroidism, sensorineural deafness, and renal dysplasia, MIM# 146255) PMID:10935639 PMID:11389161
- ITGA8 (integrin subunit alpha 8): green, (biallelic; Renal hypodysplasia/aplasia 1, MIM# 191830) PMID:24439109
- CELSR3 (cadherin EGF LAG seven-pass G-type receptor 3): green, (biallelic; Neurodevelopmental disorder (MONDO#0700092), CELSR3-related) PMID:38429302
- CHRNA3 (cholinergic receptor nicotinic alpha 3 subunit): green, (biallelic; Bladder dysfunction, autonomic, with impaired pupillary reflex and secondary CAKUT, MIM# 191800) PMID:31708116
- KYNU (kynureninase): green, (biallelic; Vertebral, cardiac, renal, and limb defects syndrome 2, MIM#617661) PMID:28792876
- SRGAP1 (SLIT-ROBO Rho GTPase activating protein 1): amber, (monoallelic; CAKUT, MONDO:0019719, SRGAP1-related) PMID:26026792
- NFIA (nuclear factor I A): green, (monoallelic; Brain malformations with or without urinary tract defects - MIM#613735) PMID:35018717 PMID:33973697
- ARID3A (AT-rich interaction domain 3A): amber, (monoallelic; Congenital anomaly of kidney and urinary tract, MONDO:0019719, ARID3A-related) PMID:40774958
- GDF6 (growth differentiation factor 6): green, (monoallelic; Syndromic CAKUT) PMID:32737436
- FOXP1 (forkhead box P1): green, (monoallelic; Mental retardation with language impairment and with or without autistic features, MIM#	613670) PMID:27657687
- UPK3A (uroplakin 3A): red, (unknown; Congenital anomaly of kidney and urinary tract, MONDO:0019719)
- SIX1 (SIX homeobox 1): red, (monoallelic; Branchiootic syndrome 3, MIM#608389; Deafness, autosomal dominant 23, MIM# 605192)
- TMEM260 (transmembrane protein 260): green, (biallelic; Structural heart defects and renal anomalies syndrome, MIM# 617478) PMID:28318500 PMID:34612517
- FGFR2 (fibroblast growth factor receptor 2): red, (unknown)
- CDC5L (cell division cycle 5 like): red, (monoallelic; Congenital abnormalities of the kidneys and urinary tract) PMID:24429398
- HNF1B (HNF1 homeobox B): green, (monoallelic; Renal cysts and diabetes syndrome, MIM# 137920)
- BMP7 (bone morphogenetic protein 7): red, (monoallelic; Congenital abnormalities of the kidneys and urinary tract) PMID:24429398
- KDM2B (lysine demethylase 2B): green, (monoallelic; Neurodevelopmental disorder with congenital cardiac defects and variable renal and ocular abnormalities, MIM# 621474) PMID:40420380 PMID:36322151
- LIFR (LIF receptor subunit alpha): green, (monoallelic; CAKUT MONDO:0019719, LIFR-related) PMID:28334964 PMID:38025229
- SIX2 (SIX homeobox 2): red, (monoallelic; CAKUT, MONDO:0019719, SIX2-related) PMID:24429398
- TRAP1 (TNF receptor associated protein 1): green, (biallelic; Syndromic disease, MONDO:0002254, TRAP1-related) PMID:24152966
- FRAS1 (Fraser extracellular matrix complex subunit 1): green, (unknown)
- WDR44 (WD repeat domain 44): green, (x-linked; Ciliopathy, MONDO:0005308, WDR44-related)
- COQ7 (coenzyme Q7, hydroxylase): amber, (biallelic; Coenzyme Q10 deficiency, primary, 8, MIM#616733) PMID:31240163 PMID:28409910
- FREM2 (FRAS1 related extracellular matrix 2): green, (unknown)
- UMOD (uromodulin): red, (unknown)
- HS2ST1 (heparan sulfate 2-O-sulfotransferase 1): green, (biallelic; Neurofacioskeletal syndrome with or without renal agenesis, MIM#619194) PMID:33159882
- LRIG2 (leucine rich repeats and immunoglobulin like domains 2): green, (biallelic; Urofacial syndrome 2, MIM# 615112) PMID:23313374 PMID:27855655
- ROBO1 (roundabout guidance receptor 1): green, (biallelic; Neurooculorenal syndrome, MIM#	620305)
- ACTG2 (actin gamma 2, smooth muscle): green, (monoallelic; Visceral myopathy, MIM#	155310)
- FGF8 (fibroblast growth factor 8): red, (monoallelic; Hypogonadotropic hypogonadism 6 with or without anosmia; OMIM #612702)
- BNC2 (basonuclin zinc finger protein 2): green, (monoallelic; Lower urinary tract obstruction, congenital; OMIM #618612)
- BCORL1 (BCL6 corepressor like 1): amber, (x-linked; Congenital anomaly of the kidney and urinary tract, MONDO:0019719, BCORL1-related)
- AGTR1 (angiotensin II receptor type 1): green, (biallelic; Renal tubular dysgenesis, MIM# 267430)
- HAAO (3-hydroxyanthranilate 3,4-dioxygenase): green, (biallelic; Vertebral, cardiac, renal, and limb defects syndrome 1, MIM#617660) PMID:28792876 PMID:33942433
- GLI3 (GLI family zinc finger 3): green, (unknown)
- CHRM5 (cholinergic receptor muscarinic 5): red, (biallelic; Congenital anomaly of kidney and urinary tract, (MONDO:0019719), CHRM5-related) PMID:37213061
- CHD7 (chromodomain helicase DNA binding protein 7): green, (monoallelic; CHARGE syndrome MIM#214800)
- ROR2 (ROR family WNT receptor 2): green, (unknown)
